Organism: Rattus norvegicus
Source: Gene Ontology annotations
Aspect: cellular component
Evidence codes: IBA biological aspect of ancestor; IEA electronic annotation; ISO sequence orthology; ISS sequence or structural similarity

Genes annotated directly (16):
- Bmi1 (BMI1 proto-oncogene, polycomb ring finger): part of, IEA; ISO
- Cbx2 (chromobox 2): part of, IEA; IBA; ISO
- Cbx4 (chromobox 4): part of, IBA; IEA; ISO
- Cbx7 (chromobox 7): part of, IEA; ISS; ISO
- Cbx8 (chromobox 8): part of, ISO
- LOC103692755 (polycomb group RING finger protein 2-like): part of, IEA
- LOC134479587 (polycomb group RING finger protein 2-like): part of, IBA; IEA
- Pcgf2 (polycomb group ring finger 2): part of, IEA; ISO
- Pcgf6 (polycomb group ring finger 6): part of, ISS; IBA; ISO
- Phc1 (polyhomeotic homolog 1): part of, IBA; IEA; ISO
- Phc2 (polyhomeotic homolog 2): part of, IBA; IEA; ISO
- Phc3 (polyhomeotic homolog 3): part of, ISO
- Ring1 (ring finger protein 1): part of, ISS; IEA; ISO
- Rnf2 (ring finger protein 2): part of, ISS; ISO
- Samd11 (sterile alpha motif domain containing 11): part of, ISO
- Samd7 (sterile alpha motif domain containing 7): part of, IEA; ISO

Genes annotated directly: part of, IBA (4):
Cbx6, Pcgf1, Pcgf3, Pcgf5

GO term: PRC1 complex
A multiprotein complex that mediates monoubiquitination of lysine residues of histone H2A (lysine-118 in Drosophila or lysine-119 in mammals). The complex is required for stable long-term maintenance of transcriptionally repressed states and is involved in chromatin remodeling.
Identifier: GO:0035102
Synonyms: Polycomb repressive complex 1
Parent terms: is a nuclear ubiquitin ligase complex; is a PcG protein complex
